Organism: Homo sapiens
Source: miEAA, KEGG mature

microRNAs (1119):
hsa-let-7a-2-3p, hsa-let-7a-5p, hsa-let-7b-5p, hsa-let-7c-5p, hsa-let-7d-5p, hsa-let-7e-3p, hsa-let-7e-5p, hsa-let-7f-5p, hsa-let-7g-3p, hsa-let-7g-5p, hsa-let-7i-5p, hsa-miR-1-3p, hsa-miR-100-3p, hsa-miR-100-5p, hsa-miR-101-3p, hsa-miR-103a-2-5p, hsa-miR-103a-3p, hsa-miR-106a-5p, hsa-miR-106b-5p, hsa-miR-107, hsa-miR-10a-5p, hsa-miR-10b-5p, hsa-miR-1178-5p, hsa-miR-1180-5p, hsa-miR-1184,
hsa-miR-1199-5p, hsa-miR-1200, hsa-miR-1205, hsa-miR-1207-3p, hsa-miR-1207-5p, hsa-miR-122-3p, hsa-miR-122-5p, hsa-miR-1224-3p, hsa-miR-1225-3p, hsa-miR-1226-3p, hsa-miR-1227-3p, hsa-miR-1228-3p, hsa-miR-1229-3p, hsa-miR-122b-3p, hsa-miR-1233-3p, hsa-miR-1233-5p, hsa-miR-1236-3p, hsa-miR-1236-5p, hsa-miR-1237-5p, hsa-miR-1238-5p, hsa-miR-124-3p, hsa-miR-124-5p, hsa-miR-1245b-3p, hsa-miR-1245b-5p, hsa-miR-1247-3p,
hsa-miR-1249-5p, hsa-miR-1252-5p, hsa-miR-1253, hsa-miR-1255a, hsa-miR-1255b-5p, hsa-miR-1257, hsa-miR-125a-3p, hsa-miR-125a-5p, hsa-miR-125b-2-3p, hsa-miR-125b-5p, hsa-miR-1260a, hsa-miR-1260b, hsa-miR-1266-5p, hsa-miR-1267, hsa-miR-127-5p, hsa-miR-1270, hsa-miR-1272, hsa-miR-1273h-5p, hsa-miR-1275, hsa-miR-1276, hsa-miR-1277-5p, hsa-miR-1279, hsa-miR-128-3p, hsa-miR-1285-3p, hsa-miR-1286,
hsa-miR-1288-5p, hsa-miR-1289, hsa-miR-129-5p, hsa-miR-1292-3p, hsa-miR-1292-5p, hsa-miR-1294, hsa-miR-1295b-3p, hsa-miR-1296-3p, hsa-miR-1297, hsa-miR-1302, hsa-miR-1303, hsa-miR-1304-3p, hsa-miR-1305, hsa-miR-1306-5p, hsa-miR-130a-3p, hsa-miR-130a-5p, hsa-miR-130b-3p, hsa-miR-130b-5p, hsa-miR-132-3p, hsa-miR-1321, hsa-miR-1322, hsa-miR-1323, hsa-miR-1324, hsa-miR-1343-3p, hsa-miR-1343-5p,
hsa-miR-138-2-3p, hsa-miR-141-3p, hsa-miR-141-5p, hsa-miR-142-3p, hsa-miR-142-5p, hsa-miR-143-5p, hsa-miR-145-5p, hsa-miR-1468-3p, hsa-miR-146b-5p, hsa-miR-147a, hsa-miR-148a-3p, hsa-miR-148b-3p, hsa-miR-149-3p, hsa-miR-149-5p, hsa-miR-150-5p, hsa-miR-152-3p, hsa-miR-1538, hsa-miR-154-5p, hsa-miR-155-5p, hsa-miR-15a-5p, hsa-miR-15b-3p, hsa-miR-15b-5p, hsa-miR-16-5p, hsa-miR-17-5p, hsa-miR-181a-5p,
hsa-miR-181b-5p, hsa-miR-181c-5p, hsa-miR-181d-5p, hsa-miR-182-5p, hsa-miR-1825, hsa-miR-1827, hsa-miR-183-3p, hsa-miR-183-5p, hsa-miR-184, hsa-miR-185-3p, hsa-miR-185-5p, hsa-miR-186-3p, hsa-miR-186-5p, hsa-miR-188-3p, hsa-miR-18a-3p, hsa-miR-18a-5p, hsa-miR-18b-3p, hsa-miR-18b-5p, hsa-miR-1909-3p, hsa-miR-1909-5p, hsa-miR-190a-3p, hsa-miR-191-5p, hsa-miR-1910-3p, hsa-miR-1910-5p, hsa-miR-1911-3p,
hsa-miR-1915-3p, hsa-miR-1915-5p, hsa-miR-192-3p, hsa-miR-192-5p, hsa-miR-193a-3p, hsa-miR-193b-3p, hsa-miR-193b-5p, hsa-miR-194-3p, hsa-miR-195-5p, hsa-miR-196a-3p, hsa-miR-197-3p, hsa-miR-1972, hsa-miR-1976, hsa-miR-198, hsa-miR-199a-3p, hsa-miR-199a-5p, hsa-miR-199b-3p, hsa-miR-199b-5p, hsa-miR-19a-3p, hsa-miR-19b-3p, hsa-miR-203a-3p, hsa-miR-203b-3p, hsa-miR-205-3p, hsa-miR-205-5p, hsa-miR-206,
hsa-miR-208a-3p, hsa-miR-208b-3p, hsa-miR-20a-3p, hsa-miR-20a-5p, hsa-miR-20b-5p, hsa-miR-21-3p, hsa-miR-21-5p, hsa-miR-210-3p, hsa-miR-211-3p, hsa-miR-2110, hsa-miR-2113, hsa-miR-2114-5p, hsa-miR-2115-3p, hsa-miR-2115-5p, hsa-miR-2116-3p, hsa-miR-212-3p, hsa-miR-214-3p, hsa-miR-214-5p, hsa-miR-215-5p, hsa-miR-216a-3p, hsa-miR-216a-5p, hsa-miR-218-5p, hsa-miR-222-3p, hsa-miR-222-5p, hsa-miR-223-3p,
hsa-miR-223-5p, hsa-miR-2278, hsa-miR-2355-3p, hsa-miR-2355-5p, hsa-miR-23a-3p, hsa-miR-23b-3p, hsa-miR-23c, hsa-miR-24-3p, hsa-miR-2467-3p, hsa-miR-25-5p, hsa-miR-2682-5p, hsa-miR-26a-5p, hsa-miR-26b-3p, hsa-miR-26b-5p, hsa-miR-27a-3p, hsa-miR-27b-3p, hsa-miR-28-3p, hsa-miR-296-3p, hsa-miR-297, hsa-miR-299-3p, hsa-miR-301a-3p, hsa-miR-301b-3p, hsa-miR-302a-3p, hsa-miR-302b-3p, hsa-miR-302b-5p,
hsa-miR-302c-3p, hsa-miR-302c-5p, hsa-miR-302d-3p, hsa-miR-302d-5p, hsa-miR-302e, hsa-miR-3065-5p, hsa-miR-3074-5p, hsa-miR-30a-3p, hsa-miR-30a-5p, hsa-miR-30b-3p, hsa-miR-30b-5p, hsa-miR-30c-1-3p, hsa-miR-30c-2-3p, hsa-miR-30c-5p, hsa-miR-30d-3p, hsa-miR-30d-5p, hsa-miR-30e-3p, hsa-miR-30e-5p, hsa-miR-3117-5p, hsa-miR-3120-3p, hsa-miR-3120-5p, hsa-miR-3121-3p, hsa-miR-3125, hsa-miR-3127-3p, hsa-miR-3129-5p,
hsa-miR-3130-3p, hsa-miR-3131, hsa-miR-3133, hsa-miR-3135b, hsa-miR-3136-3p, hsa-miR-3137, hsa-miR-3142, hsa-miR-3143, hsa-miR-3144-5p, hsa-miR-3149, hsa-miR-3150a-3p, hsa-miR-3150b-3p, hsa-miR-3152-5p, hsa-miR-3155a, hsa-miR-3155b, hsa-miR-3156-3p, hsa-miR-3157-3p, hsa-miR-3157-5p, hsa-miR-3160-3p, hsa-miR-3160-5p, hsa-miR-3161, hsa-miR-3162-3p, hsa-miR-3163, hsa-miR-3166, hsa-miR-3170,
hsa-miR-3173-3p, hsa-miR-3174, hsa-miR-3175, hsa-miR-3176, hsa-miR-3177-5p, hsa-miR-3178, hsa-miR-3180, hsa-miR-3180-3p, hsa-miR-3187-3p, hsa-miR-3187-5p, hsa-miR-3189-3p, hsa-miR-3190-3p, hsa-miR-3190-5p, hsa-miR-3191-3p, hsa-miR-3194-3p, hsa-miR-3196, hsa-miR-3198, hsa-miR-3199, hsa-miR-3200-5p, hsa-miR-3202, hsa-miR-320a-3p, hsa-miR-324-5p, hsa-miR-326, hsa-miR-328-3p, hsa-miR-328-5p,
hsa-miR-329-3p, hsa-miR-330-3p, hsa-miR-331-3p, hsa-miR-331-5p, hsa-miR-335-3p, hsa-miR-335-5p, hsa-miR-338-3p, hsa-miR-339-5p, hsa-miR-33b-3p, hsa-miR-340-3p, hsa-miR-340-5p, hsa-miR-342-3p, hsa-miR-345-3p, hsa-miR-345-5p, hsa-miR-34a-5p, hsa-miR-34b-5p, hsa-miR-34c-5p, hsa-miR-3606-3p, hsa-miR-361-3p, hsa-miR-3612, hsa-miR-3613-3p, hsa-miR-3614-3p, hsa-miR-3619-5p, hsa-miR-362-3p, hsa-miR-3622b-5p,
hsa-miR-363-5p, hsa-miR-3646, hsa-miR-3652, hsa-miR-365a-3p, hsa-miR-365a-5p, hsa-miR-365b-3p, hsa-miR-365b-5p, hsa-miR-3660, hsa-miR-3662, hsa-miR-3664-3p, hsa-miR-3664-5p, hsa-miR-3665, hsa-miR-3666, hsa-miR-3667-3p, hsa-miR-3667-5p, hsa-miR-367-5p, hsa-miR-3672, hsa-miR-3675-3p, hsa-miR-3679-3p, hsa-miR-3681-3p, hsa-miR-3682-5p, hsa-miR-3689a-3p, hsa-miR-3689a-5p, hsa-miR-3689b-3p, hsa-miR-3689b-5p,
hsa-miR-3689c, hsa-miR-3689d, hsa-miR-3689e, hsa-miR-3689f, hsa-miR-369-3p, hsa-miR-3692-5p, hsa-miR-3714, hsa-miR-371a-5p, hsa-miR-371b-5p, hsa-miR-372-3p, hsa-miR-372-5p, hsa-miR-373-3p, hsa-miR-373-5p, hsa-miR-374a-5p, hsa-miR-374b-5p, hsa-miR-375-3p, hsa-miR-377-5p, hsa-miR-378a-5p, hsa-miR-382-3p, hsa-miR-383-3p, hsa-miR-383-5p, hsa-miR-3908, hsa-miR-3909, hsa-miR-3910, hsa-miR-3911,
hsa-miR-3916, hsa-miR-3919, hsa-miR-3922-3p, hsa-miR-3924, hsa-miR-3925-3p, hsa-miR-3926, hsa-miR-3927-3p, hsa-miR-3929, hsa-miR-3934-3p, hsa-miR-3934-5p, hsa-miR-3935, hsa-miR-3940-3p, hsa-miR-3941, hsa-miR-3942-5p, hsa-miR-3960, hsa-miR-3977, hsa-miR-410-3p, hsa-miR-411-5p, hsa-miR-412-3p, hsa-miR-421, hsa-miR-423-3p, hsa-miR-423-5p, hsa-miR-424-5p, hsa-miR-425-3p, hsa-miR-4252,
hsa-miR-4253, hsa-miR-4256, hsa-miR-4257, hsa-miR-4258, hsa-miR-4262, hsa-miR-4264, hsa-miR-4266, hsa-miR-4267, hsa-miR-4269, hsa-miR-4270, hsa-miR-4271, hsa-miR-4272, hsa-miR-4279, hsa-miR-4282, hsa-miR-4284, hsa-miR-4285, hsa-miR-4291, hsa-miR-4293, hsa-miR-4294, hsa-miR-4295, hsa-miR-4297, hsa-miR-4298, hsa-miR-4300, hsa-miR-4301, hsa-miR-4306,
hsa-miR-4309, hsa-miR-4310, hsa-miR-4319, hsa-miR-432-3p, hsa-miR-4324, hsa-miR-4325, hsa-miR-4327, hsa-miR-4328, hsa-miR-433-3p, hsa-miR-4330, hsa-miR-4421, hsa-miR-4423-5p, hsa-miR-4428, hsa-miR-4430, hsa-miR-4433a-3p, hsa-miR-4433a-5p, hsa-miR-4435, hsa-miR-4438, hsa-miR-4441, hsa-miR-4446-5p, hsa-miR-4447, hsa-miR-4451, hsa-miR-4452, hsa-miR-4455, hsa-miR-4457,
hsa-miR-4458, hsa-miR-4465, hsa-miR-4467, hsa-miR-4471, hsa-miR-4472, hsa-miR-4474-3p, hsa-miR-4476, hsa-miR-4477a, hsa-miR-4478, hsa-miR-4480, hsa-miR-4481, hsa-miR-4486, hsa-miR-4488, hsa-miR-4489, hsa-miR-4492, hsa-miR-4493, hsa-miR-4495, hsa-miR-4498, hsa-miR-449a, hsa-miR-449b-3p, hsa-miR-449b-5p, hsa-miR-449c-5p, hsa-miR-4500, hsa-miR-4501, hsa-miR-4502,
hsa-miR-4503, hsa-miR-4504, hsa-miR-4505, hsa-miR-4508, hsa-miR-4509, hsa-miR-450a-2-3p, hsa-miR-450b-3p, hsa-miR-4510, hsa-miR-4511, hsa-miR-4514, hsa-miR-4517, hsa-miR-4518, hsa-miR-4519, hsa-miR-451b, hsa-miR-4522, hsa-miR-4523, hsa-miR-4524a-3p, hsa-miR-4524a-5p, hsa-miR-4524b-5p, hsa-miR-4525, hsa-miR-4526, hsa-miR-4530, hsa-miR-4531, hsa-miR-4533, hsa-miR-4537,
hsa-miR-4539, hsa-miR-454-3p, hsa-miR-455-3p, hsa-miR-4632-3p, hsa-miR-4633-3p, hsa-miR-4635, hsa-miR-4639-3p, hsa-miR-4639-5p, hsa-miR-4640-3p, hsa-miR-4643, hsa-miR-4644, hsa-miR-4645-5p, hsa-miR-4648, hsa-miR-4649-3p, hsa-miR-4650-5p, hsa-miR-4651, hsa-miR-4652-5p, hsa-miR-4654, hsa-miR-4659a-3p, hsa-miR-4659b-3p, hsa-miR-466, hsa-miR-4661-5p, hsa-miR-4662a-5p, hsa-miR-4663, hsa-miR-4665-5p,
hsa-miR-4673, hsa-miR-4676-5p, hsa-miR-4678, hsa-miR-4684-5p, hsa-miR-4685-5p, hsa-miR-4689, hsa-miR-4691-3p, hsa-miR-4691-5p, hsa-miR-4692, hsa-miR-4695-3p, hsa-miR-4695-5p, hsa-miR-4697-5p, hsa-miR-4698, hsa-miR-4701-5p, hsa-miR-4703-5p, hsa-miR-4707-3p, hsa-miR-4709-3p, hsa-miR-4709-5p, hsa-miR-4711-5p, hsa-miR-4713-3p, hsa-miR-4713-5p, hsa-miR-4715-3p, hsa-miR-4716-3p, hsa-miR-4719, hsa-miR-4720-3p,
hsa-miR-4722-3p, hsa-miR-4722-5p, hsa-miR-4723-5p, hsa-miR-4725-3p, hsa-miR-4725-5p, hsa-miR-4726-3p, hsa-miR-4727-5p, hsa-miR-4728-5p, hsa-miR-4731-5p, hsa-miR-4732-3p, hsa-miR-4735-3p, hsa-miR-4735-5p, hsa-miR-4736, hsa-miR-4738-3p, hsa-miR-4739, hsa-miR-4740-3p, hsa-miR-4742-5p, hsa-miR-4744, hsa-miR-4745-3p, hsa-miR-4745-5p, hsa-miR-4747-3p, hsa-miR-4747-5p, hsa-miR-4750-3p, hsa-miR-4753-3p, hsa-miR-4755-3p,
hsa-miR-4755-5p, hsa-miR-4756-3p, hsa-miR-4756-5p, hsa-miR-4757-5p, hsa-miR-4758-5p, hsa-miR-4760-3p, hsa-miR-4762-3p, hsa-miR-4762-5p, hsa-miR-4763-3p, hsa-miR-4763-5p, hsa-miR-4765, hsa-miR-4766-3p, hsa-miR-4768-3p, hsa-miR-4768-5p, hsa-miR-4769-5p, hsa-miR-4772-3p, hsa-miR-4772-5p, hsa-miR-4775, hsa-miR-4778-3p, hsa-miR-4779, hsa-miR-4781-5p, hsa-miR-4783-3p, hsa-miR-4784, hsa-miR-4786-3p, hsa-miR-4786-5p,
hsa-miR-4789-3p, hsa-miR-4789-5p, hsa-miR-4793-3p, hsa-miR-4793-5p, hsa-miR-4794, hsa-miR-4795-5p, hsa-miR-4797-3p, hsa-miR-4797-5p, hsa-miR-4798-3p, hsa-miR-4802-3p, hsa-miR-4804-3p, hsa-miR-483-3p, hsa-miR-483-5p, hsa-miR-484, hsa-miR-485-5p, hsa-miR-488-3p, hsa-miR-489-3p, hsa-miR-494-3p, hsa-miR-495-3p, hsa-miR-496, hsa-miR-497-5p, hsa-miR-499a-3p, hsa-miR-499a-5p, hsa-miR-499b-3p, hsa-miR-5001-3p,
hsa-miR-5001-5p, hsa-miR-5004-5p, hsa-miR-5006-3p, hsa-miR-5007-5p, hsa-miR-5008-5p, hsa-miR-500a-3p, hsa-miR-5010-3p, hsa-miR-5010-5p, hsa-miR-5011-3p, hsa-miR-5011-5p, hsa-miR-503-5p, hsa-miR-504-3p, hsa-miR-504-5p, hsa-miR-505-3p, hsa-miR-505-5p, hsa-miR-506-3p, hsa-miR-508-5p, hsa-miR-5088-3p, hsa-miR-5089-5p, hsa-miR-5093, hsa-miR-510-3p, hsa-miR-512-3p, hsa-miR-512-5p, hsa-miR-513a-3p, hsa-miR-513a-5p,
hsa-miR-513b-5p, hsa-miR-513c-3p, hsa-miR-513c-5p, hsa-miR-514a-3p, hsa-miR-514b-3p, hsa-miR-514b-5p, hsa-miR-515-3p, hsa-miR-515-5p, hsa-miR-516a-3p, hsa-miR-516b-3p, hsa-miR-5186, hsa-miR-5187-3p, hsa-miR-5189-5p, hsa-miR-518a-5p, hsa-miR-5192, hsa-miR-5196-3p, hsa-miR-5196-5p, hsa-miR-5197-3p, hsa-miR-519a-3p, hsa-miR-519b-3p, hsa-miR-519c-3p, hsa-miR-519d-3p, hsa-miR-519d-5p, hsa-miR-519e-3p, hsa-miR-519e-5p,
hsa-miR-520a-3p, hsa-miR-520a-5p, hsa-miR-520b-3p, hsa-miR-520c-3p, hsa-miR-520d-3p, hsa-miR-520e-3p, hsa-miR-520g-3p, hsa-miR-520h, hsa-miR-525-5p, hsa-miR-526b-3p, hsa-miR-526b-5p, hsa-miR-527, hsa-miR-532-3p, hsa-miR-539-5p, hsa-miR-541-3p, hsa-miR-542-3p, hsa-miR-543, hsa-miR-544a, hsa-miR-544b, hsa-miR-545-3p, hsa-miR-545-5p, hsa-miR-548a-3p, hsa-miR-548a-5p, hsa-miR-548ab, hsa-miR-548ad-3p,
hsa-miR-548ad-5p, hsa-miR-548ae-3p, hsa-miR-548ae-5p, hsa-miR-548ag, hsa-miR-548ah-3p, hsa-miR-548ai, hsa-miR-548aj-3p, hsa-miR-548aj-5p, hsa-miR-548ak, hsa-miR-548am-3p, hsa-miR-548am-5p, hsa-miR-548ap-5p, hsa-miR-548aq-3p, hsa-miR-548aq-5p, hsa-miR-548ar-3p, hsa-miR-548ar-5p, hsa-miR-548as-3p, hsa-miR-548as-5p, hsa-miR-548au-3p, hsa-miR-548au-5p, hsa-miR-548av-3p, hsa-miR-548av-5p, hsa-miR-548aw, hsa-miR-548ay-5p, hsa-miR-548az-3p,
hsa-miR-548az-5p, hsa-miR-548b-5p, hsa-miR-548ba, hsa-miR-548bb-5p, hsa-miR-548c-3p, hsa-miR-548c-5p, hsa-miR-548d-5p, hsa-miR-548e-3p, hsa-miR-548f-3p, hsa-miR-548f-5p, hsa-miR-548g-5p, hsa-miR-548h-5p, hsa-miR-548i, hsa-miR-548j-3p, hsa-miR-548j-5p, hsa-miR-548k, hsa-miR-548l, hsa-miR-548m, hsa-miR-548n, hsa-miR-548o-3p, hsa-miR-548o-5p, hsa-miR-548p, hsa-miR-548s, hsa-miR-548t-5p, hsa-miR-548v,
hsa-miR-548w, hsa-miR-548x-3p, hsa-miR-548x-5p, hsa-miR-548y, hsa-miR-551b-5p, hsa-miR-552-3p, hsa-miR-552-5p, hsa-miR-556-3p, hsa-miR-556-5p, hsa-miR-5571-5p, hsa-miR-5581-3p, hsa-miR-5581-5p, hsa-miR-5582-3p, hsa-miR-5582-5p, hsa-miR-5586-3p, hsa-miR-5587-5p, hsa-miR-5588-3p, hsa-miR-5589-3p, hsa-miR-5589-5p, hsa-miR-559, hsa-miR-5590-3p, hsa-miR-5591-5p, hsa-miR-561-3p, hsa-miR-562, hsa-miR-567,
hsa-miR-568, hsa-miR-5680, hsa-miR-5681a, hsa-miR-5683, hsa-miR-5688, hsa-miR-5690, hsa-miR-5691, hsa-miR-5692a, hsa-miR-5692b, hsa-miR-5692c, hsa-miR-5693, hsa-miR-5694, hsa-miR-5695, hsa-miR-5697, hsa-miR-5698, hsa-miR-5699-3p, hsa-miR-570-5p, hsa-miR-572, hsa-miR-574-5p, hsa-miR-575, hsa-miR-577, hsa-miR-578, hsa-miR-5787, hsa-miR-579-3p, hsa-miR-580-3p,
hsa-miR-582-3p, hsa-miR-588, hsa-miR-589-3p, hsa-miR-590-3p, hsa-miR-593-3p, hsa-miR-600, hsa-miR-603, hsa-miR-6069, hsa-miR-607, hsa-miR-6071, hsa-miR-6072, hsa-miR-6077, hsa-miR-608, hsa-miR-6081, hsa-miR-6083, hsa-miR-6085, hsa-miR-6086, hsa-miR-6089, hsa-miR-6090, hsa-miR-610, hsa-miR-611, hsa-miR-612, hsa-miR-6127, hsa-miR-6129, hsa-miR-6130,
hsa-miR-6133, hsa-miR-6134, hsa-miR-615-3p, hsa-miR-615-5p, hsa-miR-616-5p, hsa-miR-6165, hsa-miR-619-5p, hsa-miR-620, hsa-miR-622, hsa-miR-625-3p, hsa-miR-625-5p, hsa-miR-626, hsa-miR-627-3p, hsa-miR-638, hsa-miR-642a-3p, hsa-miR-642a-5p, hsa-miR-642b-3p, hsa-miR-646, hsa-miR-6499-3p, hsa-miR-6499-5p, hsa-miR-650, hsa-miR-6500-5p, hsa-miR-6501-3p, hsa-miR-6501-5p, hsa-miR-6504-3p,
hsa-miR-6506-5p, hsa-miR-6507-5p, hsa-miR-6508-5p, hsa-miR-6509-5p, hsa-miR-651-5p, hsa-miR-6510-3p, hsa-miR-6510-5p, hsa-miR-6511a-5p, hsa-miR-6512-3p, hsa-miR-6514-3p, hsa-miR-6514-5p, hsa-miR-6515-3p, hsa-miR-6516-5p, hsa-miR-652-3p, hsa-miR-654-5p, hsa-miR-656-3p, hsa-miR-658, hsa-miR-661, hsa-miR-662, hsa-miR-664a-5p, hsa-miR-664b-3p, hsa-miR-665, hsa-miR-670-3p, hsa-miR-670-5p, hsa-miR-6715b-5p,
hsa-miR-6719-3p, hsa-miR-6720-5p, hsa-miR-6721-5p, hsa-miR-6722-3p, hsa-miR-6726-5p, hsa-miR-6727-3p, hsa-miR-6728-3p, hsa-miR-6729-3p, hsa-miR-6730-3p, hsa-miR-6731-5p, hsa-miR-6732-3p, hsa-miR-6732-5p, hsa-miR-6734-3p, hsa-miR-6736-3p, hsa-miR-6738-3p, hsa-miR-6741-3p, hsa-miR-6742-3p, hsa-miR-6742-5p, hsa-miR-6744-3p, hsa-miR-6745, hsa-miR-6746-5p, hsa-miR-6747-3p, hsa-miR-6749-3p, hsa-miR-6750-3p, hsa-miR-6751-3p,
hsa-miR-6751-5p, hsa-miR-6752-3p, hsa-miR-6752-5p, hsa-miR-6754-3p, hsa-miR-6754-5p, hsa-miR-6756-3p, hsa-miR-6756-5p, hsa-miR-6758-5p, hsa-miR-676-3p, hsa-miR-676-5p, hsa-miR-6760-5p, hsa-miR-6763-5p, hsa-miR-6764-5p, hsa-miR-6766-5p, hsa-miR-6770-5p, hsa-miR-6771-3p, hsa-miR-6771-5p, hsa-miR-6777-5p, hsa-miR-6778-3p, hsa-miR-6778-5p, hsa-miR-6779-5p, hsa-miR-6780a-3p, hsa-miR-6780a-5p, hsa-miR-6780b-5p, hsa-miR-6782-5p,
hsa-miR-6783-3p, hsa-miR-6783-5p, hsa-miR-6785-5p, hsa-miR-6786-5p, hsa-miR-6787-3p, hsa-miR-6788-5p, hsa-miR-6789-3p, hsa-miR-6792-3p, hsa-miR-6792-5p, hsa-miR-6793-3p, hsa-miR-6794-3p, hsa-miR-6794-5p, hsa-miR-6795-5p, hsa-miR-6797-5p, hsa-miR-6798-3p, hsa-miR-6799-5p, hsa-miR-6800-3p, hsa-miR-6801-5p, hsa-miR-6803-5p, hsa-miR-6804-3p, hsa-miR-6804-5p, hsa-miR-6805-3p, hsa-miR-6807-5p, hsa-miR-6808-5p, hsa-miR-6809-3p,
hsa-miR-6810-5p, hsa-miR-6811-3p, hsa-miR-6813-5p, hsa-miR-6814-5p, hsa-miR-6816-5p, hsa-miR-6817-3p, hsa-miR-6818-3p, hsa-miR-6818-5p, hsa-miR-6821-5p, hsa-miR-6823-3p, hsa-miR-6825-5p, hsa-miR-6826-3p, hsa-miR-6826-5p, hsa-miR-6827-3p, hsa-miR-6827-5p, hsa-miR-6831-5p, hsa-miR-6832-3p, hsa-miR-6832-5p, hsa-miR-6833-3p, hsa-miR-6833-5p, hsa-miR-6835-3p, hsa-miR-6835-5p, hsa-miR-6836-3p, hsa-miR-6837-3p, hsa-miR-6837-5p,
hsa-miR-6838-3p, hsa-miR-6838-5p, hsa-miR-6840-3p, hsa-miR-6842-3p, hsa-miR-6842-5p, hsa-miR-6844, hsa-miR-6845-3p, hsa-miR-6846-5p, hsa-miR-6847-3p, hsa-miR-6847-5p, hsa-miR-6848-5p, hsa-miR-6849-3p, hsa-miR-6850-3p, hsa-miR-6851-5p, hsa-miR-6852-3p, hsa-miR-6852-5p, hsa-miR-6853-5p, hsa-miR-6854-5p, hsa-miR-6855-5p, hsa-miR-6856-5p, hsa-miR-6857-5p, hsa-miR-6858-3p, hsa-miR-6858-5p, hsa-miR-6859-5p, hsa-miR-6860,
hsa-miR-6862-5p, hsa-miR-6864-3p, hsa-miR-6867-5p, hsa-miR-6868-3p, hsa-miR-6870-3p, hsa-miR-6870-5p, hsa-miR-6871-5p, hsa-miR-6872-3p, hsa-miR-6873-3p, hsa-miR-6873-5p, hsa-miR-6874-5p, hsa-miR-6875-3p, hsa-miR-6876-3p, hsa-miR-6876-5p, hsa-miR-6878-5p, hsa-miR-6880-5p, hsa-miR-6881-3p, hsa-miR-6883-3p, hsa-miR-6883-5p, hsa-miR-6884-5p, hsa-miR-6885-3p, hsa-miR-6885-5p, hsa-miR-6887-3p, hsa-miR-6887-5p, hsa-miR-6888-3p,
hsa-miR-6889-3p, hsa-miR-6889-5p, hsa-miR-6890-3p, hsa-miR-6890-5p, hsa-miR-6891-3p, hsa-miR-6891-5p, hsa-miR-6893-5p, hsa-miR-6894-3p, hsa-miR-6895-3p, hsa-miR-7-1-3p, hsa-miR-7-2-3p, hsa-miR-7-5p, hsa-miR-7106-5p, hsa-miR-7108-3p, hsa-miR-7109-5p, hsa-miR-7110-3p, hsa-miR-7110-5p, hsa-miR-7111-3p, hsa-miR-7111-5p, hsa-miR-7112-5p, hsa-miR-7113-3p, hsa-miR-7113-5p, hsa-miR-7114-3p, hsa-miR-7151-3p, hsa-miR-7154-3p,
hsa-miR-7154-5p, hsa-miR-7155-3p, hsa-miR-7157-5p, hsa-miR-7159-5p, hsa-miR-7160-5p, hsa-miR-7162-5p, hsa-miR-744-3p, hsa-miR-744-5p, hsa-miR-7515, hsa-miR-759, hsa-miR-761, hsa-miR-762, hsa-miR-764, hsa-miR-765, hsa-miR-766-3p, hsa-miR-766-5p, hsa-miR-769-3p, hsa-miR-769-5p, hsa-miR-7703, hsa-miR-7704, hsa-miR-7843-3p, hsa-miR-7847-3p, hsa-miR-7848-3p, hsa-miR-7854-3p, hsa-miR-7974,
hsa-miR-7977, hsa-miR-8052, hsa-miR-8054, hsa-miR-8055, hsa-miR-8059, hsa-miR-8063, hsa-miR-8064, hsa-miR-8067, hsa-miR-8072, hsa-miR-8076, hsa-miR-8080, hsa-miR-8083, hsa-miR-8085, hsa-miR-8485, hsa-miR-873-3p, hsa-miR-873-5p, hsa-miR-874-5p, hsa-miR-875-3p, hsa-miR-877-3p, hsa-miR-877-5p, hsa-miR-887-3p, hsa-miR-887-5p, hsa-miR-889-3p, hsa-miR-891b, hsa-miR-892b,
hsa-miR-892c-5p, hsa-miR-9-3p, hsa-miR-9-5p, hsa-miR-920, hsa-miR-921, hsa-miR-922, hsa-miR-92a-2-5p, hsa-miR-92a-3p, hsa-miR-92b-3p, hsa-miR-93-3p, hsa-miR-93-5p, hsa-miR-936, hsa-miR-939-3p, hsa-miR-939-5p, hsa-miR-940, hsa-miR-942-5p, hsa-miR-95-5p, hsa-miR-98-5p, hsa-miR-99b-5p

microRNA set: Glycerophospholipid metabolism
